Organism: Drosophila melanogaster
Source: Alliance of Genome Resources disease annotations
Evidence codes: IEA electronic annotation

Associated genes (1):
- Zip71B (Zinc/iron regulated transporter-related protein 71B): implicated via orthology, IEA based on SLC39A14 (Hsa)

Disease: hypermanganesemia with dystonia 2
A hypermanganesemia with dystonia that is characterized predominantly by loss of motor milestones in the first years of life and has material basis in homozygous mutation in the SLC39A14 gene on chromosome 8p21.
Identifier: DOID:0080537
Synonyms: HMNDYT2
Parent terms: is a hypermanganesemia with dystonia
